GO term: detection of chemical stimulus involved in sensory perception of taste
Species: Rattus norvegicus
Database: Gene Ontology annotations
Description: The series of events involved in the perception of taste in which a gustatory chemical stimulus is received and converted into a molecular signal.
Identifier: GO:0050912
Synonyms: perception of taste, detection of chemical stimulus; perception of taste, sensory detection of chemical stimulus; perception of taste, sensory transduction of chemical stimulus; sensory detection of chemical stimulus during perception of taste; sensory detection of taste; sensory transduction of chemical stimulus during perception of taste
Parent terms: is a detection of chemical stimulus involved in sensory perception; part of sensory perception of taste
Child terms with annotated genes: detection of chemical stimulus involved in sensory perception of bitter taste (47); detection of chemical stimulus involved in sensory perception of sour taste (2); detection of chemical stimulus involved in sensory perception of sweet taste (2)
Aspect: biological process
Evidence codes: IEA electronic annotation; ISO sequence orthology

Genes annotated directly (1):
- Pkd2l1 (polycystin 2 like 1, transient receptor potential cation channel): involved in, IEA; ISO

Genes annotated directly: involved in, IEA (23):
Tas2r136, Tas2r126, Tas2r108, Or1n1, Tas2r7l, Tas2r119, Tas2r144, Tas2r104, LOC147995099, Tas2r105, Tas2r135, Tas2r106, Tas2r131, Tas2r134, Tas1r1, Tas2r13, Tas2r138, Ffar4, Tas2r118, Tas2r139, Tas2r143, Tas2r107, Tas2r114

Further genes annotated to more specific terms (33):
Andpro, Azgp1, Ca6, Cyss, Gnat1, Gnat2, Lpo, Pigr, Pip, Pkd1l3, Plcb2, Rtp1, Rtp2, Rtp3, Rtp4, Tas1r2, Tas1r3, Tas2r102, Tas2r103, Tas2r109, Tas2r110, Tas2r113, Tas2r116, Tas2r117, Tas2r120,
Tas2r121, Tas2r123, Tas2r124, Tas2r125, Tas2r129, Tas2r130, Tas2r137, Tas2r140
